Dibenzoylmethane CTD 00002537
Homo sapiens, Enrichr library DSigDB

Set type: genes related to a drug: targets, kinase assay hits, perturbation signatures and literature links
Resource: http://tanlab.ucdenver.edu/DSigDB/DSigDBv1.0/

Genes (15):
- ABCG2 (ATP binding cassette subfamily G member 2 (JR blood group))
- AHR (aryl hydrocarbon receptor)
- AR (androgen receptor)
- BAD (BCL2 associated agonist of cell death)
- BCL2 (BCL2 apoptosis regulator)
- CASP9 (caspase 9)
- ESR1 (estrogen receptor 1)
- HRAS (HRas proto-oncogene, GTPase)
- MYC (MYC proto-oncogene, bHLH transcription factor)
- NFE2L2 (NFE2 like bZIP transcription factor 2)
- NR0B1 (nuclear receptor subfamily 0 group B member 1)
- ODC1 (ornithine decarboxylase 1)
- SMN1 (survival of motor neuron 1, telomeric)
- SMN2 (survival of motor neuron 2, centromeric)
- TERT (telomerase reverse transcriptase)
